microRNA set: Phase 0 - rapid depolarisation
Species: Homo sapiens
Database: miEAA, miRPathDB Reactome mature

microRNAs (2):
- hsa-miR-208b-3p
- hsa-miR-208a-3p
